# Early-onset X-linked optic atrophy

Organism: Homo sapiens
Source: Orphanet rare diseases and associated genes

Early-onset X-linked optic atrophy is a rare form of hereditary optic atrophy, seen in only 4 families to date, with an onset in early childhood, characterized by progressive loss of visual acuity, significant optic nerve pallor and occasionally additional neurological manifestations, with females being unaffected.

Associated genes (1):
- OPA2 (optic atrophy 2 (obscure)): disease-causing germline mutation(s)

Identifier: ORPHA:98890
Parent terms: is a Rare syndromic intellectual disability without multiple congenital anomalies/dysmorphic syndrome; is a Syndromic hereditary optic neuropathy
